Organism: Saccharomyces cerevisiae S288C
Source: Saccharomyces Genome Database phenotype annotations

Genes whose perturbation gives this phenotype (1):
- CYB2 (L-lactate dehydrogenase (cytochrome)): null, classical genetics, utilization of D-lactate is normal PMID:8492799; null, classical genetics PMID:3004948; unspecified, classical genetics, mutant grows normally on dextrose, ethanol, pyruvate, and glycerol PMID:3514273

Phenotype: utilization of carbon source: absent ((S)-lactate)
Parent terms: is a utilization of carbon source: absent
